# TG(24:0/20:4(8Z,11Z,14Z,17Z)/20:5(5Z,8Z,11Z,14Z,17Z))

Organism: Homo sapiens
Source: Harmonizome dataset HMDB Metabolites of Enzymes
Set type: metabolite
Association: protein-metabolite associations by manual literature curation
Measurement: association by literature curation

Genes (34):
- P4HB (prolyl 4-hydroxylase subunit beta)
- CPT1A (carnitine palmitoyltransferase 1A)
- APOB (apolipoprotein B)
- MOGAT1 (monoacylglycerol O-acyltransferase 1)
- LIPG (lipase G, endothelial type)
- LIPF (lipase F, gastric type)
- SLC27A1 (solute carrier family 27 member 1)
- CES1 (carboxylesterase 1)
- APOA1 (apolipoprotein A1)
- DGAT1 (diacylglycerol O-acyltransferase 1)
- APOA4 (apolipoprotein A4)
- PNLIPRP1 (pancreatic lipase related protein 1)
- MOGAT2 (monoacylglycerol O-acyltransferase 2)
- LIPA (lipase A, lysosomal acid type)
- CETP (cholesteryl ester transfer protein)
- APOC3 (apolipoprotein C3)
- CPT1B (carnitine palmitoyltransferase 1B)
- LPL (lipoprotein lipase)
- MOGAT3 (monoacylglycerol O-acyltransferase 3)
- PNPLA3 (patatin like domain 3, 1-acylglycerol-3-phosphate O-acyltransferase)
- APOA5 (apolipoprotein A5)
- DGAT2 (diacylglycerol O-acyltransferase 2)
- PNLIP (pancreatic lipase)
- PNPLA4 (patatin like domain 4, phospholipase and triacylglycerol lipase)
- MGLL (monoglyceride lipase)
- MTTP (microsomal triglyceride transfer protein)
- PNLIPRP2 (pancreatic lipase related protein 2 (gene/pseudogene))
- LIPE (lipase E, hormone sensitive type)
- CD36 (CD36 molecule (CD36 blood group))
- PLB1 (phospholipase B1)
- CEL (carboxyl ester lipase)
- APOE (apolipoprotein E)
- LIPC (lipase C, hepatic type)
- CPT2 (carnitine palmitoyltransferase 2)

Link: http://www.hmdb.ca/metabolites/HMDB47625
